GO term: piecemeal microautophagy of the nucleus
Species: Dictyostelium discoideum
Database: Gene Ontology annotations
Description: Degradation of a cell nucleus by microautophagy.
Identifier: GO:0034727
Synonyms: PMN
Parent terms: is a microautophagy; is a nucleophagy
Aspect: biological process
Evidence codes: IBA biological aspect of ancestor

Genes annotated directly: involved in, IBA (15):
- atg1 (ULK family protein kinase)
- atg12 (autophagy protein 12)
- atg17 (autophagy-related protein 17)
- atg4-1 (autophagy protein 4)
- atg4-2 (autophagy protein 4)
- atg5 (autophagy protein 5)
- atg7 (E1-like enzyme family protein)
- atg9 (autophagy protein 9)
- DDB_G0269162 (hypothetical protein)
- DDB_G0271538 (LISK family protein kinase)
- DDB_G0277419 (hypothetical protein)
- DDB_G0278627 (hypothetical protein)
- DDB_G0282057 (hypothetical protein)
- DDB_G0283753 (hypothetical protein)
- DDB_G0285767 (hypothetical protein)
